Gene set: Gastrin Secreting cell - Pancreas
Species: Homo sapiens
Database: Enrichr library HuBMAP ASCTplusB augmented 2022
Set type: marker genes of a cell type
Resource: https://hubmapconsortium.github.io/ccf-asct-reporter/

Genes (101):
- MAGEA12 (MAGE family member A12)
- CKMT1B (creatine kinase, mitochondrial 1B)
- RASSF10 (Ras association domain family member 10)
- CCDC187 (coiled-coil domain containing 187)
- CDH16 (cadherin 16)
- RFX2 (regulatory factor X2)
- MAGEA9 (MAGE family member A9)
- CYSRT1 (cysteine rich tail 1)
- CBFA2T2 (CBFA2/RUNX1 partner transcriptional co-repressor 2)
- KLF5 (KLF transcription factor 5)
- IGFL1P1 (IGF like family member 1 pseudogene 1)
- PLEKHA6 (pleckstrin homology domain containing A6)
- CAMKV (CaM kinase like vesicle associated)
- OR13A1 (olfactory receptor family 13 subfamily A member 1)
- SLC34A1 (solute carrier family 34 member 1)
- MARVELD3 (MARVEL domain containing 3)
- NECTIN1 (nectin cell adhesion molecule 1)
- GRHL3 (grainyhead like transcription factor 3)
- DSP (desmoplakin)
- TTC22 (tetratricopeptide repeat domain 22)
- CSAG4 (CSAG family member 4 (pseudogene))
- LYPD3 (LY6/PLAUR domain containing 3)
- MISP (mitotic spindle positioning)
- BCO1 (beta-carotene oxygenase 1)
- CDHR2 (cadherin related family member 2)
- MAP3K9 (mitogen-activated protein kinase kinase kinase 9)
- MAB21L4 (mab-21 like 4)
- ANKRD26P1 (ankyrin repeat domain 26 pseudogene 1)
- CAMK2N1 (calcium/calmodulin dependent protein kinase II inhibitor 1)
- RNF224 (ring finger protein 224)
- CKMT1A (creatine kinase, mitochondrial 1A)
- AKR1C4 (aldo-keto reductase family 1 member C4)
- CHRNB4 (cholinergic receptor nicotinic beta 4 subunit)
- EPB41L1 (erythrocyte membrane protein band 4.1 like 1)
- SACK1B (scaffolding CK1 anchoring protein B)
- SPINK5 (serine peptidase inhibitor Kazal type 5)
- BUB1P1 (BUB1 mitotic checkpoint serine/threonine kinase pseudogene 1)
- TEX46 (testis expressed 46)
- CSAG1 (chondrosarcoma associated gene 1)
- LETM2 (leucine zipper and EF-hand containing transmembrane protein 2)
- MAGEA9B (MAGE family member A9B)
- NMNAT2 (nicotinamide nucleotide adenylyltransferase 2)
- SLC37A1 (solute carrier family 37 member 1)
- SAMD5 (sterile alpha motif domain containing 5)
- CNTNAP2 (contactin associated protein 2)
- C1orf116 (chromosome 1 open reading frame 116)
- TAFA4 (TAFA chemokine like family member 4)
- CDC42BPG (CDC42 binding protein kinase gamma)
- TMEM198 (transmembrane protein 198)
- CRYGC (crystallin gamma C)
- ZPLD1 (zona pellucida like domain containing 1)
- FBXO41 (F-box protein 41)
- MYH14 (myosin heavy chain 14)
- PLA2G4F (phospholipase A2 group IVF)
- GAST (gastrin)
- SACK1E (scaffolding CK1 anchoring protein E)
- WFDC10A (WAP four-disulfide core domain 10A)
- PRXL2A (peroxiredoxin like 2A)
- AK7 (adenylate kinase 7)
- DAAM1 (dishevelled associated activator of morphogenesis 1)
- ADCY8 (adenylate cyclase 8)
- NOL4L (nucleolar protein 4 like)
- PCSK9 (proprotein convertase subtilisin/kexin type 9)
- CELSR3 (cadherin EGF LAG seven-pass G-type receptor 3)
- CAMSAP3 (calmodulin regulated spectrin associated protein family member 3)
- PLEKHG6 (pleckstrin homology and RhoGEF domain containing G6)
- LDLRAD1 (low density lipoprotein receptor class A domain containing 1)
- APOC3 (apolipoprotein C3)
- CSAG3 (CSAG family member 3)
- SLC6A18 (solute carrier family 6 member 18)
- ACTRT2 (actin related protein T2)
- RDH10 (retinol dehydrogenase 10)
- ISX (intestine specific homeobox)
- NIPAL1 (NIPA like domain containing 1)
- HPGD (15-hydroxyprostaglandin dehydrogenase)
- RASSF6 (Ras association domain family member 6)
- PI3 (peptidase inhibitor 3)
- MAGEA2B (MAGE family member A2B)
- CDH17 (cadherin 17)
- PPP1R14C (protein phosphatase 1 regulatory inhibitor subunit 14C)
- FNDC11 (fibronectin type III domain containing 11)
- CRB3 (crumbs cell polarity complex component 3)
- TMEM33 (transmembrane protein 33)
- LRRC66 (leucine rich repeat containing 66)
- PTPRU (protein tyrosine phosphatase receptor type U)
- CEACAM1 (CEA cell adhesion molecule 1)
- PDX1 (pancreatic and duodenal homeobox 1)
- TMEM253 (transmembrane protein 253)
- AP001425.14
- VCX3A (variable charge X-linked 3A)
- STON2 (stonin 2)
- PRRG2 (proline rich and Gla domain 2)
- MAGEA2 (MAGE family member A2)
- AMN (amnion associated transmembrane protein)
- ERLN (endoregulin)
- IGSF9 (immunoglobulin superfamily member 9)
- CLRN3 (clarin 3)
- FA2H (fatty acid 2-hydroxylase)
- OSBP2 (oxysterol binding protein 2)
- FXYD3 (FXYD domain containing ion transport regulator 3)
- EPS8L3 (EPS8 signaling adaptor L3)
